Gene list: Tonsil-L2-NBC S100A+
Species: Homo sapiens
Database: Enrichr library Azimuth 2023
Set type: marker genes of a cell type
Resource: https://azimuth.hubmapconsortium.org/

Genes (9):
IGKC HLA-DPB1 HLA-DRA IGHG3 S100A8 CSTA HLA-DPA1 FDCSP BTG1
